GO term: gamma-glutamylcyclotransferase activity
Species: Bos taurus
Database: Gene Ontology annotations
Description: Catalysis of the reaction: (5-L-glutamyl)-L-amino acid = 5-oxoproline + L-amino acid.
Identifier: GO:0003839
Synonyms: (5-L-glutamyl)-L-amino-acid 5-glutamyltransferase (cyclizing); gamma-glutamyl-amino acid cyclotransferase activity; gamma-L-glutamylcyclotransferase activity; L-glutamic cyclase activity
Parent terms: is a amidine-lyase activity
Aspect: molecular function
Evidence codes: IBA biological aspect of ancestor; IEA electronic annotation; ISS sequence or structural similarity

Genes annotated directly (2):
- CHAC1 (ChaC glutathione specific gamma-glutamylcyclotransferase 1): enables, IEA
- GGCT (gamma-glutamylcyclotransferase): enables, IEA; ISS; IBA
